GO term: glyceraldehyde-3-phosphate biosynthetic process
Species: Macaca mulatta
Database: Gene Ontology annotations
Description: The chemical reactions and pathways resulting in the formation of glyceraldehyde-3-phosphate, an important intermediate in glycolysis.
Identifier: GO:0046166
Synonyms: glyceraldehyde 3-phosphate biosynthesis; glyceraldehyde 3-phosphate biosynthetic process; glyceraldehyde-3-phosphate anabolism; glyceraldehyde-3-phosphate biosynthesis; glyceraldehyde-3-phosphate formation; glyceraldehyde-3-phosphate synthesis
Parent terms: is a glyceraldehyde-3-phosphate metabolic process; is a aldehyde biosynthetic process; is a organophosphate biosynthetic process; is a carbohydrate derivative biosynthetic process
Aspect: biological process
Evidence codes: IBA biological aspect of ancestor; IEA electronic annotation; ISS sequence or structural similarity

Genes annotated directly (3):
- TPI1 (triosephosphate isomerase 1): involved in, IBA; IEA; ISS
- PCK1 (phosphoenolpyruvate carboxykinase 1): involved in, IEA
- TKT (transketolase): involved in, IEA
